Relations of Homo sapiens RASGEF1B in curated interaction databases, through Pathway Commons

RASGEF1B interacts with BAZ2B (IntAct/BioGRID) [PMID 32296183]; COL1A1 (IntAct/BioGRID) [PMID 28514442, 33961781]; DDX39A (BioGRID) [PMID 32393512]; EGFR (BioGRID) [PMID 28065597]; GAPDHS (IntAct/BioGRID) [PMID 28514442, 33961781]; PDLIM7 (IntAct/BioGRID) [PMID 32296183]; PLEKHF2 (IntAct/BioGRID) [PMID 32296183]; TSGA10IP (IntAct/BioGRID) [PMID 32296183]; VIRMA (BioGRID) [PMID 29507755].